# immunodeficiency 18

Organism: Homo sapiens
Source: GenCC gene-disease validity submissions

Genes (1):
- CD3E (CD3 epsilon subunit of T-cell receptor complex): definitive (autosomal recessive, ClinGen) PMID:2410254 PMID:3012357; strong (autosomal recessive, Labcorp Genetics (formerly Invitae)) PMID:8490660 PMID:15546002

Identifier: MONDO:0014278
